GO term: response to fructose
Species: Mus musculus
Database: Gene Ontology annotations
Description: Any process that results in a change in state or activity of a cell or an organism (in terms of movement, secretion, enzyme production, gene expression, etc.) as a result of a fructose stimulus.
Identifier: GO:0009750
Synonyms: response to fructose stimulus
Parent terms: is a response to hexose
Child terms with annotated genes: cellular response to fructose stimulus (5)
Aspect: biological process
Evidence codes: IEA electronic annotation; IMP mutant phenotype; ISO sequence orthology

Genes annotated directly (2):
- Slc2a5 (solute carrier family 2 (facilitated glucose transporter), member 5): involved in, IMP PMID:19091748
- Gckr (glucokinase regulatory protein): involved in, ISO; IEA

Genes annotated directly: involved in, IEA (4):
Lcn2 Ca1 Srebf1 Adipor2

Further genes annotated to more specific terms (4):
- Pck1 (phosphoenolpyruvate carboxykinase 1, cytosolic)
- Ppara (peroxisome proliferator activated receptor alpha)
- Slc26a6 (solute carrier family 26, member 6)
- Xbp1 (X-box binding protein 1)
